Congenital Pes Cavus
Homo sapiens, Enrichr library GeDiPNet 2023

Set type: genes associated with a disease
Resource: http://gedipnet.bicnirrh.res.in/

Genes (13):
NEFL, GJB1, ABHD12, BIVM-ERCC5, ERCC8, ERCC5, PTPRQ, DYNC1H1, FBLN5, FGD4, ALDH18A1, TWNK, MPZ
